microRNA set: MCM complex
Species: Homo sapiens
Database: miEAA, miRPathDB GO Cellular component mature

microRNAs (4):
- hsa-miR-1-3p
- hsa-miR-1296-5p
- hsa-miR-193b-3p
- hsa-miR-34a-5p
